# muscle cell apoptotic process

Organism: Canis lupus familiaris
Source: Gene Ontology annotations
Aspect: biological process
Evidence codes: IEA electronic annotation

A form of programmed cell death induced by external or internal signals that trigger the activity of proteolytic caspases, whose actions dismantle a muscle cell and result in its death. A muscle cell is a mature contractile cell, commonly known as a myocyte, that forms one of three kinds of muscle.

Genes annotated directly (1):
- DMPK (DM1 protein kinase): involved in, IEA

Further genes annotated to more specific terms (2):
HSF4 CTF1

Identifier: GO:0010657
Parent terms: is a apoptotic process
Child terms with annotated genes: striated muscle cell apoptotic process (2)
